Organism: Caenorhabditis elegans
Source: Gene Ontology annotations
Aspect: molecular function
Evidence codes: IBA biological aspect of ancestor; IEA electronic annotation

Genes annotated directly (3):
- mrpl-18 (Large ribosomal subunit protein uL18m): enables, IBA
- rpl-5 (Large ribosomal subunit protein uL18): enables, IEA
- nol-53 (Ribosome biogenesis protein NOP53): enables, IBA

GO term: 5S rRNA binding
Binding to a 5S ribosomal RNA, the smallest RNA constituent of a ribosome.
Identifier: GO:0008097
Parent terms: is a rRNA binding
